microRNA set: GO0006734 nadh metabolic process
Species: Homo sapiens
Database: miEAA, miRWalk GO mature

microRNAs (19):
hsa-miR-1301-3p hsa-miR-103a-2-5p hsa-miR-320a-3p hsa-miR-16-5p hsa-miR-615-3p hsa-miR-335-5p hsa-miR-425-3p hsa-miR-484 hsa-miR-30a-5p hsa-miR-877-3p hsa-miR-15b-5p hsa-miR-1-3p hsa-miR-342-3p hsa-miR-21-5p hsa-miR-222-3p hsa-miR-186-5p hsa-miR-26b-5p hsa-miR-193b-3p hsa-miR-27b-3p
